SNW1
Homo sapiens, Enrichr library BioPlex 2017

Set type: proteins that physically interact with the named protein or belong to its complex
Resource: http://bioplex.hms.harvard.edu/

Genes (19):
DHX8 DVL3 ELAVL2 KIAA1143 LUC7L2 NKAPD1 PPIE PPIL1 PRPF19 SNIP1 SNRPA1 SNRPE SNRPF SNRPG SYF2 TSSC4 USB1 WDR83 ZC3H18
